Organism: Xenopus tropicalis
Source: Gene Ontology annotations
Aspect: molecular function
Further genes annotated only to more specific terms: 2239
Evidence codes: IBA biological aspect of ancestor; IEA electronic annotation

Genes annotated directly (1):
- sprn (shadow of prion protein): enables, IBA

Genes annotated directly: enables, IEA (632):
a1cf, aars1, aars2, aarsd1, abt1, acin1, aen, aggf1, ago1, ago2, ago3, ago4, akap1, alkbh8, alyref, ankhd1, ankrd17, armh1, ascc1, ascc3, batf2, bicc1, blm, brap, brip1,
c6h5orf22, carhsp1, celf1, celf2, celf3, celf4, celf5, cherp, cirbp, ciz1, cmtr1, cnbp, cnnm3, cnot4, cnot7, cnot8, cpeb1, cpeb2, cpeb3, cpeb4, cpsf1, cpsf4, cpsf4l, cpsf6, cpsf7,
csdc2, csde1, cstf2, dars1, dazap1, dazl, dbf4, dbf4b, ddb1, ddx1, ddx10, ddx11, ddx17, ddx18, ddx19b, ddx20, ddx21, ddx23, ddx24, ddx25, ddx27, ddx28, ddx31, ddx39a, ddx39b,
ddx3x, ddx4, ddx41, ddx42, ddx43, ddx46, ddx47, ddx49, ddx5, ddx51, ddx52, ddx54, ddx55, ddx56, ddx59, ddx6, ddx60, dhx15, dhx16, dhx29, dhx30, dhx33, dhx34, dhx36, dhx37,
dhx38, dhx40, dhx57, dhx8, dhx9, dicer1, dnajc17, dnajc21, dnd1, eef1akmt1, eif2s1, eif3b, eif3g, eif4a1, eif4a2, eif4a3, eif4b, eif4h, elavl1, elavl2, elavl3, elavl4, endod1, endog, enox1,
enpp1, enpp2, enpp3, ercc2, eri1, eri2, eri3, esrp1, ewsr1, exd1, exd2, exd3, exog, exosc1, exosc10, fan1, fancm, fmr1, frx1l, fubp1, fubp3, fus, fxr1, g3bp1, g3bp2,
gin1, gpank1, gpatch1, gpatch11, gpatch2, gpatch3, gpatch4, gpatch8, gpkow, grsf1, hdlbp, helq, hemk1, hemk2, hfm1, hltf, hnrnpa0, hnrnpa1, hnrnpa2b1, hnrnpa3, hnrnpab, hnrnpc, hnrnpd, hnrnpdl, hnrnph1,
hnrnph3, hnrnpk, hnrnpl, hnrnpll, hnrnpm, hnrnpr, htatsf1, igf2bp3, ighmbp2, isg20l2, jrk, kars1, khdrbs1, khdrbs2, khdrbs3, khsrp, krcc1, larp4, larp4b, larp6, larp6l, larp7, lemd3, lin28a, lin28b,
LOC100486443, LOC100486588, LOC100487921, LOC100487990, LOC100488231, LOC100488592, LOC100489553, LOC100490733, LOC100490758, LOC100490809, LOC100490835, LOC100490872, LOC100491360, LOC100491668, LOC100493932, LOC100494190, LOC100494601, LOC100495147, LOC100496615, LOC100498266, LOC100498473, LOC100498620, LOC101730673, LOC101731022, LOC101731053,
LOC101731929, LOC101732841, LOC101732922, LOC101733107, LOC101733369, LOC101733728, LOC101733761, LOC101733980, LOC101734075, LOC101734307, LOC101734457, LOC101734517, LOC101735039, LOC105945145, LOC105945278, LOC105945358, LOC105945465, LOC105945805, LOC105945812, LOC105945919, LOC105946248, LOC105946367, LOC105947221, LOC105947525, LOC105947537,
LOC105947558, LOC105947833, LOC105947845, LOC105947938, LOC105948087, LOC105948353, LOC105948365, LOC108644818, LOC108645137, LOC108645259, LOC108645355, LOC108645394, LOC108645586, LOC108645679, LOC108645796, LOC108647387, LOC108647426, LOC108647431, LOC108647869, LOC116406494, LOC116406505, LOC116406519, LOC116406653, LOC116406792, LOC116406901,
LOC116406937, LOC116406954, LOC116406957, LOC116407075, LOC116407566, LOC116407615, LOC116407661, LOC116407673, LOC116407696, LOC116407705, LOC116407845, LOC116407912, LOC116407916, LOC116407934, LOC116407940, LOC116407952, LOC116407974, LOC116407978, LOC116408039, LOC116408047, LOC116408205, LOC116408233, LOC116408363, LOC116408366, LOC116408409,
LOC116408604, LOC116408624, LOC116408824, LOC116408836, LOC116409443, LOC116409444, LOC116409445, LOC116409497, LOC116409498, LOC116409539, LOC116409540, LOC116409561, LOC116409665, LOC116409808, LOC116409826, LOC116410219, LOC116410371, LOC116410406, LOC116410477, LOC116410487, LOC116410518, LOC116410520, LOC116410834, LOC116410858, LOC116410870,
LOC116410896, LOC116410983, LOC116411055, LOC116411056, LOC116411075, LOC116411112, LOC116411465, LOC116411480, LOC116411521, LOC116411595, LOC116411644, LOC116411687, LOC116411722, LOC116412246, LOC116412356, LOC116412422, marf1, matr3, mcm3ap, mettl4, mettl5, mex3a, mex3b, mex3c, mex3d,
msi1, msi2, mterf1, mterf3, mterf4, mthfsd, mtrex, myef2, nars1, nars2, ncbp2, neil1, neil2, neil3, nelfe, nfx1, nifk, nkrf, nmi, nol8, nono, nova1, nova2, npm1, nr0b1,
nucleolin, nup35, nxf1, pabpc1, pabpc1l, pabpc4, pabpn1, pabpn1l, pan2, parn, parp10, parp14.2, parp14.3, parp14.4, parp14.5, pcbp1, pcbp2, pcbp3, pdcd11, peg10, pinx1, piwil1, piwil2, piwil3, piwil4,
pno1, pnpt1, pogk, pogz, pola1, pold1, poldip3, pole, poln, polq, polr1h, polr2a, polr2g, polr2i, polr3k, pop7, post14, post2, ppargc1a, ppargc1b, ppie, ppil4, pprc1, pspc1, ptbp1,
ptbp2, ptbp3, puf60, qki, r3hdm1, r3hdm2, raly, ralyl, raver1, raver2, rbbp6, rbfox1, rbfox2, rbfox3, rbm11, rbm12, rbm12b, rbm12b.2, rbm12b.3, rbm14, rbm15, rbm15b, rbm17, rbm18, rbm19,
rbm20, rbm22, rbm23, rbm24, rbm25, rbm27, rbm28, rbm33, rbm34, rbm38, rbm39, rbm42, rbm44, rbm45, rbm46, rbm47, rbm48, rbm4b, rbm5, rbm7, rbm8a, rbms1, rbms2, rbms3, rbmx,
rbmx2, rbpms, rbpms2, rcan1, rcan2, rcan3, rdm1, recql, recql4, recql5, rev3l, rexo1, rexo2, rexo4, rexo5, rigi, rnase4, rnaseh1, rnaseh1.2, rnaseh2a, rnpc3, rnps1, rpa1, rpp25, rpp25l,
rps18, rrp7a, rtel1, rtl1, scaf4, scaf8, setd1a, setd1b, sf1, sf3a2, sf3a3, sf3b3, sf3b4, sf3b6, sfpq, skic2, slirp, slitrk6, sltm, snrnp200, snrnp35, snrnp70, snrpa, snrpb2, snrpc,
son, spag7, spen, srbd1, srek1, srek1ip1, srrt, srsf1, srsf10, srsf11, srsf12, srsf2, srsf3, srsf4, srsf5, srsf5a, srsf6, srsf7, srsf9, ssb, sugp1, sugp2, supt6h, syncrip, synj1,
synj2, taf15, tardbp, tcea1, tcea3, tdrd10, tdrd9, tdrkh, tefm, tfip11, tia1, tial1, tigd3, tigd5, tmem63b, tnrc6a, tnrc6b, tnrc6c, toe1, tra2a, tra2b, trex2, trmt11, trmt2a, trnau1ap,
tsen15, tsen2, tsen34, tsn, ttc14, ttc31, tut4, tut7, u2af1, u2af2, u2surp, upf3a, upf3b, wbp4, wrn, XB5727634, XB5738616, XB5802829, XB5812267, XB5856157, XB5934250, XB5957862, xrn1, xrn2, ythdc2,
zcchc10, zcchc14, zcchc17, zcchc2, zcchc24, zcchc4, zcchc7, zcchc8, zcchc9, zcrb1, zdbf2, zfhx2, zfhx3, zfhx4, zfr, zgpat, zmat2, zmat3, zmat4, znf318, znf346, znf385a, znf385b, znf385c, znf385d,
znf407, znf593, znf622, znf638, znf830, zranb3, zrsr2

Genes annotated directly: enables, IEA; IBA (4):
mterf2, ybx1, ybx2, ybx3

GO term: nucleic acid binding
Binding to a nucleic acid.
Identifier: GO:0003676
Parent terms: is a binding
Child terms with annotated genes: transcription regulatory region nucleic acid binding (1077); DNA binding (1869); RNA binding (845); annealing activity (2)
